# Δ9-tetrahydrocannabinol

Organism: Homo sapiens
Source: Harmonizome dataset Guide to Pharmacology Chemical Ligands of Receptors
Set type: ligand (chemical)
Association: receptor-ligand (chemical) associations by expert curation
Measurement: association by literature curation

Genes (10):
- CNR1 (cannabinoid receptor 1)
- CNR2 (cannabinoid receptor 2)
- GLRA1 (glycine receptor alpha 1)
- GLRA2 (glycine receptor alpha 2)
- GLRA3 (glycine receptor alpha 3)
- GPR18 (G protein-coupled receptor 18)
- GPR55 (G protein-coupled receptor 55)
- TRPA1 (transient receptor potential cation channel subfamily A member 1)
- TRPM8 (transient receptor potential cation channel subfamily M member 8)
- TRPV2 (transient receptor potential cation channel subfamily V member 2)

Link: http://www.guidetopharmacology.org/GRAC/LigandDisplayForward?ligandId=2424
